P-type potassium transmembrane transporter activity
Drosophila melanogaster, Gene Ontology annotations

Enables the transfer of a solute or solutes from one side of a membrane to the other according to the reaction: ATP + H2O + K+(out) = ADP + phosphate + K+(in).

Identifier: GO:0008556
Synonyms: ATP-dependent potassium transmembrane transporter activity; K+-transporting ATPase activity; potassium transmembrane transporter activity, phosphorylative mechanism; potassium transporting ATPase activity; potassium-transporting ATPase activity; potassium-uptake-ATPase activity
Parent terms: is a potassium ion transmembrane transporter activity; is a P-type ion transporter activity; is a ATPase-coupled monoatomic cation transmembrane transporter activity
Child terms with annotated genes: P-type sodium:potassium-exchanging transporter activity (2)
Aspect: molecular function
Evidence codes: IEA electronic annotation

Genes annotated directly (2):
- Atpalpha (Na pump alpha subunit): enables, IEA
- JYalpha (JYalpha): enables, IEA
